# positive regulation of protein secretion

Organism: Danio rerio
Source: Gene Ontology annotations
Aspect: biological process
Evidence codes: IBA biological aspect of ancestor; ISS sequence or structural similarity

Any process that activates or increases the frequency, rate or extent of the controlled release of a protein from a cell.

Genes annotated directly (3):
- ier3ip1 (immediate early response 3 interacting protein 1): involved in, ISS; IBA
- pofut3 (protein O-fucosyltransferase 3): involved in, ISS
- pofut4 (protein O-fucosyltransferase 4): involved in, ISS

Further genes annotated to more specific terms (10):
- gcgb (glucagon b)
- si:ch211-132f19.7 (si:ch211-132f19.7)
- si:dkey-206f10.1 (si:dkey-206f10.1)
- tmem181 (transmembrane protein 181)
- rfx6 (regulatory factor X, 6)
- si:dkey-211g8.9 (si:dkey-211g8.9)
- mcu (mitochondrial calcium uniporter)
- gck (glucokinase (hexokinase 4))
- gcga (glucagon a)
- aacs (acetoacetyl-CoA synthetase)

Identifier: GO:0050714
Synonyms: up regulation of protein secretion; up-regulation of protein secretion; upregulation of protein secretion
Parent terms: is a regulation of protein secretion; is a positive regulation of protein transport; is a positive regulation of secretion by cell
Regulates: positively regulates protein secretion
Child terms with annotated genes: positive regulation of insulin secretion (9); positive regulation of Wnt protein secretion (1)
